Organism: Candida tropicalis MYA-3404
Source: Gene Ontology annotations
Aspect: biological process
Evidence codes: IEA electronic annotation

Genes annotated directly: acts upstream of or within, IEA (6):
- COQ3 (hexaprenyldihydroxybenzoate methyltransferase)
- COQ4
- COQ6 (putative N,N-dimethylaniline monooxygenase)
- CTRG_05382 (putative monooxygenase)
- CTRG_05785 (4-hydroxybenzoate octaprenyltransferase)
- CTRG_05896

GO term: ubiquinone biosynthetic process
The chemical reactions and pathways resulting in the formation of ubiquinone, a lipid-soluble electron-transporting coenzyme.
Identifier: GO:0006744
Synonyms: coenzyme Q biosynthesis; coenzyme Q biosynthetic process; ubiquinone anabolism; ubiquinone biosynthesis; ubiquinone formation; ubiquinone synthesis
Parent terms: is a ubiquinone metabolic process; is a quinone biosynthetic process
